GO term: organelle membrane contact site
Species: Caenorhabditis elegans
Database: Gene Ontology annotations
Description: A zone of apposition between the membranes of an organelle with another membrane, either another membrane of the same organelle, a membrane of another organelle, or the plasma membrane. Membrane contact sites (MCSs) are structured by bridging complexes. They are specialized for communication, including the efficient traffic of small molecules such as Ca2+ ions and lipids, as well as enzyme-substrate interactions.
Identifier: GO:0044232
Synonyms: MCS
Parent terms: is a cellular anatomical structure; part of organelle
Child terms with annotated genes: mitochondria-associated endoplasmic reticulum membrane contact site (3); mitochondrial crista junction (1); nucleus-vacuole junction (1); endoplasmic reticulum-plasma membrane contact site (1); endoplasmic reticulum-endolysosomal membrane contact site (3)
Aspect: cellular component
Evidence codes: IEA electronic annotation

Genes annotated directly (1):
- ZC328.3 (VASt domain-containing protein): located in, IEA

Further genes annotated to more specific terms (8):
- C35D10.10 (Thioredoxin-related transmembrane protein 2 homolog)
- hpo-28 (Major sperm protein)
- mboa-7 (Membrane-bound acylglycerophosphatidylinositol O-acyltransferase mboa-7)
- pdzd-8 (PDZ Domain containing)
- strl-1 (START domain-containing protein;Steroidogenic acute regulatory-like protein 1)
- tag-340 (START domain-containing protein)
- vps-15 (non-specific serine/threonine protein kinase)
- W04C9.2 (MICOS complex subunit MIC13)
